microRNA set: regulation of phosphatidylcholine metabolic process (GO:0150172)
Species: Mus musculus
Database: miEAA, GO Annotations indirect mature

microRNAs (1):
- mmu-miR-34b-5p
